# atrial septum morphogenesis

Organism: Homo sapiens
Source: miEAA, miRPathDB GO Biological process mature

microRNAs (7):
hsa-miR-130a-3p, hsa-miR-181a-5p, hsa-miR-191-5p, hsa-miR-200c-3p, hsa-miR-205-5p, hsa-miR-29b-3p, hsa-miR-324-5p
